Organism: Homo sapiens
Source: Enrichr library Rummagene transcription factors
Set type: gene sets mined from supplementary tables of open-access papers
Resource: https://rummagene.com/

Genes (164):
ADGRE1, ADORA2A, AGFG1, AMMECR1, ANGPTL4, ANKRD37, APOE, ARFIP1, ATP6V1A, AZIN1, BAIAP2, BBS10, BCL6, BHLHE40, BIRC3, BNIP3L, BRSK1, C1QTNF6, CA12, CA9, CANX, CCL5, CD300C, CD68, CD79B,
CDCP1, CEACAM1, CEACAM5, CEACAM6, CEACAM7, CFB, CLDN1, CLIC3, COQ8B, COXFA4L2, CPEB4, CSDE1, CTNNB1, CXCL1, CXCL2, CXCL3, CYP26B1, CYP4B1, DCAF11, DCP2, DDB1, DNAJC25, DNAJC25-GNG10, DPM2, DPP3,
EIF4G2, ELL2, ENO2, EPCAM, F2RL2, FHIP2B, FILIP1L, GAL3ST1, GBE1, HDAC11, HIPK2, HPCAL1, IFI27, IFI27L1, IFI27L2, IGFBP1, IGFBP5, IL13RA2, IL2RB, IL6, INSIG2, IRAK2, KIF5C, KLF10, KYNU,
LAMP2, LCP1, LIN7C, LOX, MAFG, MAG, MFSD1, MIER2, MLKL, MLLT11, MMP3, MORC3, MT1X, MT2A, MTX3, NBR1, NDRG1, NFX1, NOL3, NOMO1, NOMO2, NOMO3, OPA3, P4HA2, PARP3,
PAX7, PEX19, PFKFB4, PGAM1, PGAM4, PIK3C2A, PIM3, PLAT, PLAU, PLCXD1, PLEKHJ1, PLPP1, PPM1A, PROKR2, PSG1, PSG3, PSG4, PSG6, PSG7, PSG8, PSG9, PSPC1, PTGS2, RAB22A, RAB8A,
REEP3, RFFL, RNF114, RNF4, SCML2, SERPINA3, SGK1, SLC25A24, SLC2A1, SLC35H1, SLC37A3, SLC43A3, SMS, SOD2, SPAG4, SRGN, STC1, SYTL2, TIMP2, TIMP4, TNF, TNFRSF14, TNIP3, TNPO1, TSPAN14,
TUBGCP2, TXNDC5, UBC, UBE2W, UBQLN2, UGGT1, VGLL4, WDFY1, WDR13, WFDC3, ZBTB25, ZCCHC4, ZNF467, ZP1

Set: PMC7288929-aging-12-103203-s002..xlsx-upregulated By BCL6-TargetID BCL6
Study: PMC7288929
